GO term: glutathione catabolic process
Species: Candida albicans SC5314
Database: Gene Ontology annotations
Description: The chemical reactions and pathways resulting in the breakdown of glutathione, the tripeptide glutamylcysteinylglycine, which acts as a coenzyme for some enzymes and as an antioxidant in the protection of sulfhydryl groups in enzymes and other proteins.
Identifier: GO:0006751
Synonyms: glutathione breakdown; glutathione catabolism; glutathione degradation
Parent terms: is a glutathione metabolic process; is a modified amino acid catabolic process; is a sulfur compound catabolic process
Aspect: biological process
Evidence codes: IBA biological aspect of ancestor

Genes annotated directly: involved in, IBA (5):
- CAALFM_C105930CA (glutamine amidotransferase subunit)
- CAALFM_C400060WA (gamma-glutamylcyclotransferase)
- CIS2 (gamma-glutamyltransferase)
- DUG3 (glutamine amidotransferase subunit)
- HYU1 (5-oxoprolinase)
